Cell type: Progenitor cell, Brain
Species: Mus musculus
Database: CellMarker 2.0
Papers: Single-cell transcriptomics reveals receptor transformations during olfactory neurogenesis. Science (New York, N.Y.) 2015 (PMID 26541607) | Developmental heterogeneity of microglia and brain myeloid cells revealed by deep single-cell RNA sequencing. Neuron 2019 (PMID 30606613) | High-resolution mouse subventricular zone stem-cell niche transcriptome reveals features of lineage, anatomy, and aging. Proceedings of the National Academy of Sciences of the United States of America 2020 (PMID 33229571) | Endogenous neural stem cells modulate microglia and protect against demyelination. Stem cell reports 2021 (PMID 34087164) | Comprehensive analyses of RNA-seq and genome-wide data point to enrichment of neuronal cell type subsets in neuropsychiatric disorders. Molecular psychiatry 2021 (PMID 34719691) | Culture shock: microglial heterogeneity, activation, and disrupted single-cell microglial networks in vitro. Molecular neurodegeneration 2022 (PMID 35346293)
Tissue: Brain
Condition: normal

Marker genes (10):
- E2f1 (E2F transcription factor 1): experiment (PMID 33229571)
- Dcx (doublecortin): experiment (PMID 33229571)
- Sox2 (SRY (sex determining region Y)-box 2): experiment (PMID 33229571)
- Meg3 (maternally expressed 3): experiment (PMID 35346293)
- Egfr (epidermal growth factor receptor): experiment (PMID 34087164)
- Stmn3 (stathmin-like 3): experiment (PMID 35346293)
- Itga2b (integrin alpha 2b): reported as CD41; experiment (PMID 30606613)
- Syt1 (synaptotagmin I): experiment (PMID 35346293)
- Ascl1 (achaete-scute family bHLH transcription factor 1): experiment (PMID 34719691)
- Nestin: experiment (PMID 34087164)
